Organism: Canis lupus familiaris
Source: Gene Ontology annotations
Aspect: biological process
Evidence codes: IEA electronic annotation

Genes annotated directly (1):
- QTRT1 (queuine tRNA-ribosyltransferase catalytic subunit 1): involved in, IEA

GO term: negative regulation of membrane tubulation
Any process that stops, prevents or reduces the frequency, rate or extent of membrane tubulation.
Identifier: GO:1903526
Synonyms: down regulation of membrane tubulation; down regulation of plasma membrane tubulation; down-regulation of membrane tubulation; down-regulation of plasma membrane tubulation; downregulation of membrane tubulation; downregulation of plasma membrane tubulation
Parent terms: is a negative regulation of cellular component organization; is a regulation of membrane tubulation
Regulates: negatively regulates plasma membrane tubulation
